GO term: phosphatidylcholine lysophospholipase A1 activity
Species: Danio rerio
Database: Gene Ontology annotations
Description: Catalysis of the reaction: a 1-acyl-sn-glycero-3-phosphocholine + H2O = a fatty acid + H+ + sn-glycerol 3-phosphocholine.
Identifier: GO:0004622
Synonyms: phosphatidylcholine lysophospholipase A1-type activity
Parent terms: is a lysophospholipase A1 activity
Aspect: molecular function
Evidence codes: IBA biological aspect of ancestor; IDA direct assay; IEA electronic annotation

Genes annotated directly (8):
- abhd4 (abhydrolase domain containing 4, N-acyl phospholipase B): enables, IBA
- enpp2l (ectonucleotide pyrophosphatase/phosphodiesterase 2-like): enables, IDA PMID:30629186
- gdpd3b (glycerophosphodiester phosphodiesterase domain containing 3b): enables, IBA
- pla2g4aa (phospholipase A2, group IVAa (cytosolic, calcium-dependent)): enables, IEA
- plb1 (phospholipase B1): enables, IEA
- pnpla6 (patatin-like phospholipase domain containing 6): enables, IEA; IBA
- pnpla7b (patatin-like phospholipase domain containing 7b): enables, IEA; IBA
- si:dkey-177p2.18 (si:dkey-177p2.18): enables, IEA; IBA
